GO term: blood vessel lumenization
Species: Gallus gallus
Database: Gene Ontology annotations
Description: The process in which a developing blood vessel forms an endothelial lumen through which blood will flow.
Identifier: GO:0072554
Parent terms: is a endothelial tube morphogenesis; part of blood vessel morphogenesis
Aspect: biological process
Evidence codes: IEA electronic annotation

Genes annotated directly (2):
- RBPJ (recombination signal binding protein for immunoglobulin kappa J region): involved in, IEA
- DLL4 (delta like canonical Notch ligand 4): involved in, IEA
